GO term: CAAX-protein geranylgeranyltransferase activity
Species: Xenopus laevis
Database: Gene Ontology annotations
Description: Catalysis of the reaction: geranylgeranyl diphosphate + protein-cysteine = S-geranylgeranyl-protein + diphosphate. This reaction is the formation of a thioether linkage between the C-1 atom of the geranylgeranyl group and a cysteine residue fourth from the C-terminus of the protein. The protein substrates have the C-terminal sequence CA1A2X, where the terminal residue, X, is preferably leucine and A2 should not be aromatic. Known substrates include most g-subunits of heterotrimeric G proteins and Ras-related GTPases such as members of the Ras and Rac/Rho families.
Identifier: GO:0004662
Synonyms: geranylgeranyl-diphosphate:protein-cysteine geranyltransferase activity; geranylgeranyltransferase type I activity; GGTase-I activity; GGTaseI activity
Parent terms: is a protein geranylgeranyltransferase activity
Aspect: molecular function
Evidence codes: IEA electronic annotation

Genes annotated directly (3):
- pggt1b.S (protein geranylgeranyltransferase type I, beta subunit S homeolog): enables, IEA
- pggt1b.L (protein geranylgeranyltransferase type I, beta subunit L homeolog): enables, IEA
- fnta.S (farnesyltransferase, CAAX box, subunit alpha S homeolog): enables, IEA
